GO term: histone H2AR3 methyltransferase activity
Species: Xenopus tropicalis
Database: Gene Ontology annotations
Description: Catalysis of the reaction: S-adenosyl-L-methionine + (histone H2A)-arginine (position 3) = S-adenosyl-L-homocysteine + (histone H2A)-N-methyl-arginine (position 3). This reaction is the addition of a methyl group to the arginine residue at position 3 of histone H2A.
Identifier: GO:0070612
Synonyms: histone H2AR3 arginine methyltransferase activity; histone methylase activity (H2A-R3 specific); histone methyltransferase activity (H2A-R3 specific); histone-arginine N-methyltransferase activity (H2A-R3 specific); histone-H2AR3 methyltransferase activity
Parent terms: is a protein-arginine N-methyltransferase activity; is a histone H2A methyltransferase activity
Aspect: molecular function
Evidence codes: ISS sequence or structural similarity

Genes annotated directly (1):
- prmt6 (protein arginine methyltransferase 6): enables, ISS
